Glucose 6 phosphate dehydrogenase deficiency
Homo sapiens, Enrichr library Rare Diseases GeneRIF Gene Lists

Set type: genes associated with a disease
Resource: https://www.ncbi.nlm.nih.gov/gene/about-generif

Genes (44):
ABO ACP1 ATM C5AR2 ELP3 ERN1 F2 F5 G6PC1 G6PD GLA GPI H6PD HAMP HBA1 HBB HBE1 HJV HLA-DQB1 HLA-DRB1 HMOX1 IFNG IL10 IL6 MTHFR
NOS2 PKLR PON1 PRDX2 PRKAA1 PTGS2 RHCE SIRT2 SLC4A1 SLCO1B1 SLCO2A1 SLCO6A1 STAT3 SYK TGFB1 TIMP4 TNF UGT1A UGT1A1
